Organism: Homo sapiens
Source: Comparative Toxicogenomics Database

Marker or mechanism genes (5):
- CHRNA7 (cholinergic receptor nicotinic alpha 7 subunit): PMID 22000980
- SCN5A (sodium voltage-gated channel alpha subunit 5): OMIM 272120
- CHRNB2 (cholinergic receptor nicotinic beta 2 subunit): PMID 22000980
- SCN1B (sodium voltage-gated channel beta subunit 1): PMID 22155597
- SLC6A4 (solute carrier family 6 member 4): PMID 12599191

Disease: Sudden Infant Death
Identifier: MESH:D013398
